# 17-beta-hydroxysteroid dehydrogenase (NADP+) activity

Organism: Homo sapiens
Source: Gene Ontology annotations
Aspect: molecular function
Evidence codes: EXP inferred from experiment; IDA direct assay; IEA electronic annotation; ISS sequence or structural similarity

Catalysis of the reaction: a 17-beta-hydroxysteroid + NADP+ = a 17-oxosteroid + NADPH + H+.

Genes annotated directly (7):
- HSD17B1 (hydroxysteroid 17-beta dehydrogenase 1): enables, ISS; IEA
- AKR1B15 (aldo-keto reductase family 1 member B15): enables, IEA
- DHRS11 (dehydrogenase/reductase 11): enables, IDA PMID:26920053; EXP PMID:31926269; IEA
- AKR1C3 (aldo-keto reductase family 1 member C3): enables, EXP PMID:10557352; EXP PMID:10998348; EXP PMID:11165022; EXP PMID:20036328; 3 more
- AKR1C1 (aldo-keto reductase family 1 member C1): enables, EXP PMID:10998348; IEA
- HSD17B3 (hydroxysteroid 17-beta dehydrogenase 3): enables, IEA
- AKR1D1 (aldo-keto reductase family 1 member D1): enables, IEA

Further genes annotated to more specific terms (6):
- AKR1C2 (aldo-keto reductase family 1 member C2)
- AKR1C4 (aldo-keto reductase family 1 member C4)
- DHRS1 (dehydrogenase/reductase 1)
- HSD17B12 (hydroxysteroid 17-beta dehydrogenase 12)
- HSD17B6 (hydroxysteroid 17-beta dehydrogenase 6)
- SRD5A2 (steroid 5 alpha-reductase 2)

Identifier: GO:0072582
Parent terms: is a steroid dehydrogenase activity, acting on the CH-OH group of donors, NAD or NADP as acceptor
Child terms with annotated genes: testosterone dehydrogenase (NADP+) activity (11)
